# IL1VR(WBbt:0004547)

Organism: Caenorhabditis elegans
Source: WormEnrichr library Anatomic Associations WormBase 2018
Set type: genes associated with an anatomical structure

Genes (15):
efn-2 daf-9 trpa-1 eat-4 aqp-5 mapk-15 pnc-1 lgc-55 egl-43 unc-7 ref-2 srab-12 egl-4 inx-12 aqp-6
